Disease: Carney complex
Species: Mus musculus
Database: Rat Genome Database disease ontology annotations
Description: A syndrome characterized by myxomas, spotty pigmentation of the skin and endocrine overactivity.
Identifier: DOID:0050471
Synonyms: CAR; Carney complex, type 1; Carney complex, type 2; Carney complex, type I; Carney complex, type II; Carney Myxoma Endocrine Complex
Parent terms: is a autosomal dominant disease; is a syndrome; is a Skin Abnormalities; is a Myxoma; is a Multiple Abnormalities
Child terms with annotated genes: Carney Complex Variant (1)
Evidence codes: IAGP association of genotype and phenotype; ISO sequence orthology

Genes annotated directly (1):
- Prkar1a (protein kinase, cAMP dependent regulatory, type I, alpha): IAGP from MouseDO; ISO from OMIM; ISO from ClinVar PMID:10973256; 1 more

Further genes annotated to more specific terms (1):
Myh8
